Organism: Xenopus tropicalis
Source: Alliance of Genome Resources disease annotations
Evidence codes: IEA electronic annotation

Associated genes (2):
- mhc2-dab (major histocompatibility complex, class II, DA beta): implicated via orthology, IEA based on HLA-DQB1 (Hsa)
- lrp2 (LDL receptor related protein 2): implicated via orthology, IEA based on Lrp2 (Mmu)

Disease: degenerative myopia
Excessive axial myopia associated with complications (especially posterior staphyloma and CHOROIDAL NEOVASCULARIZATION) that can lead to BLINDNESS.
Identifier: DOID:11829
Synonyms: degenerative myopias; Pathological Myopia; Pathological Myopias; progressive high (degenerative) myopia; progressive high myopia; Progressive Myopia
Parent terms: is a myopia; is a eye degenerative disease
